# response to insect

Organism: Arabidopsis thaliana
Source: Gene Ontology annotations
Aspect: biological process
Evidence codes: IBA biological aspect of ancestor; IDA direct assay; IEA electronic annotation; IEP expression pattern; IMP mutant phenotype

Any process that results in a change in state or activity of a cell or an organism (in terms of movement, secretion, enzyme production, gene expression, etc.) as a result of a stimulus from an insect.

Genes annotated directly (68):
- AGP31 (arabinogalactan protein 31): involved in, IEP PMID:40546745
- AT1G16670 (Protein kinase superfamily protein): involved in, IEP PMID:17142483
- AT1G17860 (Kunitz family trypsin and protease inhibitor protein): acts upstream of or within, IMP PMID:30042779 | involved in, IBA; IEA
- AT1G63730 (Disease resistance protein (TIR-NBS-LRR class) family): involved in, IEP PMID:40728092
- AT1G63740 (Disease resistance protein (TIR-NBS-LRR class) family): involved in, IEP PMID:40728092
- AT1G72290 (Kunitz family trypsin and protease inhibitor protein): acts upstream of or within, IMP PMID:27625656 | involved in, IBA
- AT2G17660 (RPM1-interacting protein 4 (RIN4) family protein): involved in, IEP PMID:38358510
- AT2G44300 (Bifunctional inhibitor/lipid-transfer protein/seed storage 2S albumin superfamily protein): involved in, IEP PMID:16299172
- AT3G07195 (RPM1-interacting protein 4 (RIN4) family protein): involved in, IEP PMID:38358510
- AT3G15356 (Legume lectin family protein): involved in, IEP PMID:40546745
- AT3G16530 (Legume lectin family protein): involved in, IEP PMID:40546745
- AT3G48450 (RPM1-interacting protein 4 (RIN4) family protein): involved in, IEP PMID:38358510
- AT4G08450 (Disease resistance protein (TIR-NBS-LRR class) family): involved in, IEP PMID:40728092
- AT4G14370 (Disease resistance protein (TIR-NBS-LRR class) family): involved in, IEP PMID:40728092
- AT5G00585 (miscRNA): involved in, IEP PMID:35401621; IEA
- AT5G26670 (Pectinacetylesterase family protein): involved in, IEP PMID:40546745
- AT5G38850 (Disease resistance protein (TIR-NBS-LRR class)): involved in, IEP PMID:40728092
- AT5G41550 (Disease resistance protein (TIR-NBS-LRR class) family): involved in, IEP PMID:40728092
- AT5G44563 (uncharacterized protein): involved in, IEA
- AT5G44565 (uncharacterized protein): involved in, IEP PMID:35401621; IEA
- AT5G44567 (uncharacterized protein): involved in, IEP PMID:35401621; IEA
- AT5G44568 (uncharacterized protein): involved in, IEP PMID:35401621
- AT5G44570 (uncharacterized protein): involved in, IEP PMID:35401621
- AT5G44572 (uncharacterized protein): involved in, IEP PMID:35401621
- AT5G44574 (uncharacterized protein): involved in, IEP PMID:35401621
- AT5G44575 (uncharacterized protein): involved in, IEP PMID:35401621; IEA
- AT5G44582 (uncharacterized protein): involved in, IEA
- AT5G44585 (uncharacterized protein): involved in, IEP PMID:35401621; IEA
- AT5G48657 (defense protein-like protein): involved in, IEP PMID:38358510
- AT5G61890 (Integrase-type DNA-binding superfamily protein): involved in, IEP PMID:40546745
- AT5G65040 (senescence-associated family protein (DUF581)): involved in, IEP PMID:23951039
- BGLU18 (beta glucosidase 18): acts upstream of or within, IEP PMID:23144921
- CHI (chitinase): involved in, IEP PMID:40546745
- COI1 (RNI-like superfamily protein): acts upstream of or within, IMP PMID:15923339
- CSLD5 (cellulose synthase-like D5): involved in, IEP PMID:40546745
- CYP79B2 (cytochrome P450, family 79, subfamily B, polypeptide 2): acts upstream of or within, IEP PMID:23144921
- CYP79B3 (cytochrome P450, family 79, subfamily B, polypeptide 3): acts upstream of or within, IEP PMID:23144921
- CYP79F1 (cytochrome p450 79f1): acts upstream of or within, IEP PMID:23144921 | involved in, IEP PMID:40546745
- CYP79F2 (cytochrome P450, family 79, subfamily F, polypeptide 2): involved in, IEP PMID:40546745
- CYP83A1 (cytochrome P450, family 83, subfamily A, polypeptide 1): acts upstream of or within, IEP PMID:23144921
- CYP83B1 (cytochrome P450, family 83, subfamily B, polypeptide 1): involved in, IEP PMID:16740150
- ESM1 (GDSL-like lipase/acylhydrolase superfamily protein): acts upstream of or within, IMP PMID:16679459
- ETR1 (Signal transduction histidine kinase, hybrid-type, ethylene sensor): acts upstream of or within, IMP PMID:15923339
- KTI1 (kunitz trypsin inhibitor 1): involved in, IEP PMID:17142483; IBA; IEA
- LAC6 (laccase 6): involved in, IEP PMID:40546745
- LOX4 (PLAT/LH2 domain-containing lipoxygenase family protein): involved in, IEP PMID:40546745
- MAM1 (methylthioalkylmalate synthase 1): acts upstream of or within, IEP PMID:23144921
- MEE62 (Leucine-rich repeat protein kinase family protein): involved in, IEP PMID:17142483
- MYB122 (myb domain protein 122): acts upstream of or within, IEP PMID:23144921
- MYB28 (myb domain protein 28): acts upstream of or within, IEP PMID:23144921 | involved in, IEP PMID:40546745
- MYB29 (myb domain protein 29): acts upstream of or within, IEP PMID:23144921
- MYB51 (myb domain protein 51): acts upstream of or within, IEP PMID:23144921
- MYB76 (myb domain protein 76): acts upstream of or within, IEP PMID:23144921
- NCBP (Putative cap-binding protein): involved in, IDA PMID:36582057
- NPR1 (regulatory protein (NPR1)): acts upstream of or within, IMP PMID:15923339
- OBP2 (Dof-type zinc finger DNA-binding family protein): acts upstream of or within, IEP PMID:16740150 | involved in, IEP PMID:16740150
- PAD3 (Cytochrome P450 superfamily protein): acts upstream of or within, IEP PMID:23144921
- PAD4 (alpha/beta-Hydrolases superfamily protein): acts upstream of or within, IMP PMID:16299172 | involved in, IDA PMID:21426427
- PDF1.2 (plant defensin 1.2): acts upstream of or within, IEP PMID:11161062
- PP2-A1 (phloem protein 2-A1): acts upstream of or within, IDA PMID:20442276
- PPT1 (polyprenyltransferase 1): acts upstream of or within, IMP PMID:15923339
- PRXCA (peroxidase CA): involved in, IEP PMID:40546745
- SAG21 (senescence-associated gene 21): involved in, IEP PMID:16299172
- TGG1 (thioglucoside glucohydrolase 1): acts upstream of or within, IEP PMID:23144921
- TPS03 (terpene synthase 03): acts upstream of or within, IEP PMID:20463089
- UGT73B5 (UDP-glucosyl transferase 73B5): involved in, IEP PMID:40546745
- VSP2 (vegetative storage protein 2): acts upstream of or within, IEP PMID:11982938
- WRKY70 (WRKY DNA-binding protein 70): involved in, IEP PMID:25339349

Genes annotated directly: involved in, IBA (4):
AT1G73325, AT3G04320, AT3G04330, DR4

Identifier: GO:0009625
Synonyms: response to insects
Parent terms: is a response to other organism
